Gene set: degradation
Species: Homo sapiens
Database: Harmonizome dataset GeneRIF Biological Term Annotations
Description: The chemical reactions and pathways resulting in the breakdown of substances, including the breakdown of carbon compounds with the liberation of energy for use by the cell or organism. (Gene Ontology, GO_0009056)
Set type: biological term
Association: gene-biological term associations from literature-supported statements describing functions of genes
Measurement: association by literature curation

Genes (1839):
DIABLO, NAT2, MCL1, CCM2, SIVA1, TRPM2, UCHL1, BORA, SGTA, SGK1, DVL1, CFH, PRKCD, TRIM13, MGMT, CCNG1, TRAF3IP2, UBA7, SCN5A, F10, MDC1, E2F1, DIXDC1, BLM, APOBEC3F,
CBLL1, USE1, PAK6, WASHC1, CDK9, IFI16, CHEK1, TERT, KCNQ1, MMP2, PCID2, RAB27B, GATA3, CASP2, CSF1, SNAP23, GM2AP1, PSME3, TRAF5, CCNH, TGFB1I1, RNF5, H2AZ1, AR, SBF2,
CUL7, EFNA1, IL2RA, PNPT1, DCN, FOXRED2, TNC, MAGI3, TNFAIP3, HAVCR1, BIRC5, CSF2, NCK1, CBLC, RB1, DNAJB12, GH1, SEL1L, NUP153, ERLEC1, RAD23B, MAN1B1, TP53BP1, KDR, GRB10,
ZNF395, KRT5, SIRT2, HEXB, XIAP, APOC3, ABCG2, USP14, TIMP1, POLB, RBCK1, TNFSF12, MFAP4, SCYL1, STIM1, PSMC5, RNF19A, MAGEA6, PICALM, PARVA, OSM, STK3, TP53I3, BCAP31, XRCC6,
NPR3, TYK2, UBXN6, SORBS2, CCDC6, SLC12A2, FGF23, ITGB4, PCF11, TLR9, DSC1, MBP, FBXO6, ID1, STAM, SPART, CSNK1A1, FLNC, BRSK2, ASB2, F8, FBXO10, CD109, PAM, ENPEP,
FBXO2, MFN2, CA8, SPON1, LAPTM4B, USP25, SIRT1, MYC, MIR21, DTX4, CBX1, FYB1, HES6, CISH, TOP2B, CLU, PSAP, TRIM65, APOBEC3B, SIN3A, PDE4D, APH1A, RPL26, CAPN2, RAP1GAP,
KDM4A, RLN1, DVL3, FKBP3, ANXA2, USP6, CNGB1, MYH9, CDKN2A, BTRC, DUSP4, MAGEA3, ATOH1, UBE2L6, CCNB1, TMED7, IRS1, PML, NCS1, RPS6KA1, NIPA1, AQP2, FBXL3, ZFYVE28, FSTL1,
SUZ12, NKX3-1, TAB2, HECTD3, NUMB, KDELR1, TRIM29, CLIC1, AHR, COPS5, RARG, LALBA, GIPC1, ATP7B, DKK1, CST3, DDIT3, TRIM22, HIPK2, PMS2, CPAP, MDM2, GLI2, LGALS1, ATF3,
TNKS, CCL14, IGF1, TLR7, CEBPB, KCNJ2, CASP8, TRIM21, RBBP6, NAMPT, MSTN, TF, PIK3R2, TXN, PRSS3, CAMP, IDE, PTPN3, TGFBR2, DIDO1, CD83, EIF2S1, EXOSC9, BIRC2, PTGES,
DEPTOR, CTSK, ADAMTS4, OGG1, NDFIP1, SOCS3, NPPB, NCK2, UFD1, F11R, OPRD1, SUPT20H, CALM1, EIF4ENIF1, GZMB, DBR1, TSG101, MAD2L2, HRAS, MAP3K14, STK11, PRKDC, EPAS1, ZFYVE9, KAT5,
ECT2, TSPO, CHMP4B, PHB1, MYL1, CLSPN, ADORA2B, DET1, CCNF, SLC26A4, NFIC, CASR, IL33R, WNK4, SDHA, SOCS1, DNAJC13, MYBPC3, SIAH1, CUL2, DNMT3B, NUMBL, HSPB2, TP73, CYP3A4,
PFKFB3, DUSP1, IRAK1, CCP110, CMIP, GET4, KLHL3, PRKAA1, PLAUR, NFKB2, TOPORS, SPAST, ERRFI1, DYSF, PAX3, TP53BP2, SLBP, FBXW2, POLR2A, WWP2, HSPB8, RNF2, TLR4, COMT, AXIN2,
BID, ANKRD1, ZKSCAN4, MSLN, NSFL1C, PMAIP1, TARP, CCNE1, TREX1, TRIM63, NR1H3, MAP1LC3A, BAMBI, EIF2AK3, CHMP2B, USP47, RPS6KA3, PTPN11, SDC4, NFE2L1, RLN2, PFDN5, BCL10, RELA, INSL3,
TECR, AURKA, SPTAN1, MAN1A1, RUVBL1, SNX21, IL6, ATG16L1, MIR125A, NKX3-2, ACTN4, LCP2, CDH1, PRDX3, UBE2R2, LCN1, PTGES3, VAMP8, IRF7, RNF111, ZFHX3, STUB1, PPP4C, MFN1, CTBP1,
SNX25, RCOR1, IFNGR1, NR1I2, CLDN4, PRLR, VCP, TAF15, TRAF3, FEZ1, POU3F4, ABL2, PARK7, KLRK1, NEK8, ORAI1, SOX4, NHLRC1, RPS19, CXCR4, EDC4, PSMB8, KLK4, HAX1, TLR3,
UVRAG, FBXL2, VASP, MIB1, TRIM37, IKBKG, USP8, CREBBP, TPP1, CALCOCO2, SENP2, AGFG1, SDC1, ZBTB17, SERPINE1, GAS2, VRK2, HSP90B1, CLPX, SIK1, TRIM28, GGA3, ACAN, MIR503, ACO1,
RAP1GDS1, NCSTN, LCK, TSC2, GSPT1, NUB1, PIKFYVE, EPHA2, MEX3C, EPM2A, IRF6, DRD2, MAP4K1, PROC, NTRK2, TEX101, MAPK14, MMP13, BRCA2, BIRC6, ERCC2, DCAF6, HCFC1, HGS, AMFR,
KRAS, DHX36, ABCA3, IGF1R, DLG3, FBXO44, VEGFA, CSNK1G1, SP1, C4BPB, H3C14, FBN1, SORT1, CFTR, NOL3, F5, ATP13A2, OS9, HGF, LIMA1, GCK, GABRA1, RPL23, PKD2, DAPK3,
FILIP1L, USP30, PPARGC1A, EXOSC1, HSF1, USP50, CLCN5, ATP12A, HDAC7, CANX, RHEB, SPINK7, CCT2, HULC, RNF126, YBX1, DCP2, APEX1, SMAD7, F7, JUNB, UBL4A, ADM, AXIN1, MAPK3,
ATXN1, PPP1R15A, PRKCE, BAG6, XBP1, ZFP36, MMP9, CFLAR, TRA, STIP1, CDT1, PGF, CDC37, TRPV1, BPIFA1, CTTN, MYCN, MAOB, HIF1A, DPP4, ROMO1, KCNMA1, NPC1L1, CCNL2, UBE2I,
TRD, HHEX, STAM2, PCSK9, IGFBP3, CD14, RAB5A, VWF, NET1, USP2, TNRC6A, RNF139, SULF1, TCN2, CUL4A, GBP2, S100A9, ABCB1, NEWENTRY, NKD2, PLAU, GJA1, NFKBIA, IAPP, HAVCR2,
IGF2BP1, MAGI1, PTPN6, NCOA3, ZNF384, FBXW10, PRKCI, CD86, MAOA, CAMK2B, EMD, ERCC3, TLR2, CDC20, RUNX3, BACH1, CRY1, MITF, RNF11, PEPD, EPS8, MIR17, NOS3, TUBB4A, ITSN2,
TYR, SLC6A3, AURKB, CTRC, COL10A1, BMP2, TYMS, PLG, MIR424, BRCA1, TRAF6, XRCC1, CTSV, SLC39A4, SYK, PSMB1, GMCL1, ARIH2, COL1A1, DTNBP1, PASK, WAS, DRD5, MAL, MYOG,
ETFDH, ADRB1, HUWE1, PAN2, INS, CTNND1, CLPP, NEU4, PRSS1, LDLRAP1, ADAMTS12, SCN10A, RPL6, ELANE, CARD10, BCL2A1, FOXO4, DNAJB6, PECAM1, KLK6, STAU1, AIFM1, ST13, DCAF1, SLC11A2,
TRIM17, TRIOBP, THOP1, INPP5D, RER1, CDC25A, APAF1, GPS1, FNBP1, KLF5, PDGFRA, NPLOC4, NPDC1, SCAMP3, MAP2K1, PHF20L1, RHOH, RASSF2, FBXO32, GAN, BCL2L1, DOCK4, NOTCH3, XPC, CDX2,
KCNIP3, FOXO1, DDB1, LAMTOR2, NEDD8, IRF3, COX4I1, TNFRSF1B, TRIB2, WWOX, NFX1, CAPN1, MARCHF6, ATG3, PLEC, NR1D1, CAMK2A, BLMH, PPARA, UBE2A, SENP3, PIAS4, RNF43, ZNF426, APC2,
DNAJA1, TRIM50, TFG, IQGAP1, CTSL, GNAI2, OAZ1, TNFSF10, TRIM24, SNCA, CERS1, TRIM5, PKN1, EIF4E, DAXX, RDX, PPM1G, TAB3, IL6R, PRKN, THBS1, PATJ, HDAC2, MIR27A, CDH13,
FCGR2A, CUL5, PTK6, LNPEP, CD28, RAB4A, NOS1, SPRN, YTHDF2, VAV2, ZNF175, CAT, MGAM, ATP1B1, ZNF350, CSNK1E, SKP2, ELN, KCNQ2, SLIRP, ITCH, STX5, PKNOX1, NQO2, CUL9,
HSPA5, CDC34, ID2, PARP1, FBH1, ALPI, ATP7A, RPS14, CIITA, AMH, PSTPIP1, PDX1, PDIA3, LYL1, DVL2, MMP12, CKS1B, HYAL2, UNG, UTRN, IFNB1, CFL1, ADAMTS7, ANGPTL4, CDKN1A,
RNF103, RNF34, GDF15, NFE2L2, FBXO45, TLR5, CCNG2, STAT2, IL7R, TPX2, FBXO31, RHOBTB3, IL5RA, TRAP1, NR0B2, CDK10, UBQLN4, NADK2, ABI2, PPP2CA, RHOT1, CTNNB1, SMG1, MSRA, APOC2,
NBN, OPRM1, DSG1, CENPB, UBC, PTHLH, SLPI, MAFA, COP1, CD1A, MIR122, SP7, USO1, ELF3, APOBEC3H, TICAM1, CD4, BCR, PIK3CA, PCNA, ARRB2, ZBTB4, ALPQTL4, DROSHA, PTPRF,
KCNN4, PJA1, IRS2, DYRK1B, RNASE3, RCHY1, TOPBP1, MTTP, PNCK, SKIC2, CUL1, TGIF1, HEXIM1, CEBPA, NGLY1, KLF10, TOLLIP, ARRDC3, PRKG1, ZWINT, KLK5, HNRNPD, USP9X, ABCC11, CTSG,
SNIP1, GAST, MSX2, GZMM, ESR2, SLC12A6, MTDH, MNAT1, PRKACB, RPS6KB1, PDE4A, IL17A, MAVS, USP12, CBX4, HSP90AB1, FBXL20, LGALS3, ACKR2, NDEL1, PLK1, DIO2, PSMD4, VBP1, CTSB,
CXXC4, PPP2R2B, ATF4, NLRP4, UBE2D2, SCARB1, CHRNA4, BLVRA, CCN4, JAK2, TP53, ROBO1, FBXO25, FGF2, TRIP12, EXOC1, DAPK1, NOG, TEK, TP63, GNA13, IGBP1, NOTCH1, HCLS1, FBXO3,
CRABP2, RNF7, PERP, FBXW5, FGFR3, HCST, HSP90AA1, IGF2R, BIRC3, PRNP, RND3, CCDC106, DGKZ, MAP3K1, CDC14B, GAPDH, RHOBTB2, DLG1, RABGEF1, APTX, ACE, TRIM8, PBX2, CSNK1D, PHF13,
RASSF1, SMN2, GNAI1, MAGED1, ALCAM, TENT4B, IFNG, EGLN1, FAS, CSNK2A1, F13A1, INSR, PTPN23, SDHAF2, SRSF3, SPHK1, RETN, PRKAB1, STAT1, ZAP70, ERBB4, MET, SRC, SDCBP, ITM2B,
ALB, DFFB, SRR, PA2G4, SLC12A3, PCBP2, PHF20, PTAFR, CDKN1C, PRL, FOXM1, FBXL5, UBE2D3, IL18, RUVBL2, ALDH3A2, RNF123, SPP1, PRKD2, HSPB1, EPB41, PPP2R1A, ELAVL1, SMAD6, SREBF1,
UBE3A, ITGA5, IL6ST, ACKR3, MC1R, LAPTM5, MSX1, RNF20, ILK, PMM1, TCF3, RNF41, TNFSF11, OTC, ANGPTL2, TGFBR1, MIR125B1, GALR1, VAC14, DOK1, MMP1, MYOF, SH3KBP1, ANAPC15, ADIPOQ,
COL2A1, PSIP1, LAMP2, TJP1, DHFR, LDB1, LIPE, BACE1, VASH1, SYVN1, STX12, SMURF2, SOCS6, CTNNA1, PPIB, DUOXA2, THBD, CASK, MTNR1A, KIR2DL4, CAMK1, CRBN, TAL1, HSPA1A, PAK1,
CDK5R2, CUEDC2, CDCP1, CDH2, TNK2, NPM1, APOA1, L1CAM, NCF2, IKBKB, CXCL12, CYLD, EDEM1, CCND3, EGF, SULF2, PSMD9, RAC1, UBD, PHLPP1, FCAR, DNMT1, AGAP2, CHUK, F2RL1,
ARHGEF26, FLNA, CBX5, MDK, LYZ, EIF2A, BDNF, CTSS, KLF4, TTN, ING1, PELI1, SERPINA1, RPS6KB2, KAT7, CLDN3, IGFBP1, NAPA, ADAMTS13, ORC2, SMPD3, TIMP2, KLKB1, KITLG, CBLB,
NECTIN2, CHMP3, PIWIL2, TOR1A, ITSN1, BMI1, TRIM32, KLK7, NOX5, ABCC2, TGFA, NCOR2, FGF1, MMP16, SPTA1, STAP2, CCN2, DDRGK1, UBE2B, CHAF1A, LAMB3, IL1RN, MELTF, UHRF2, HNRNPK,
TMED10, MYL2, CYP1A2, PIK3R4, FMR1, OTUB1, PIN1, MUC5B, IL17RB, HMGB2, NEDD4, PTTG1, RNF138, PSMB9, RHOV, SKI, TRIM3, BST2, SKIL, ITGB1, KEAP1, APOE, DYNLL1, FANCM, KLF2,
KMT2A, NKX2-5, RCAN1, MRC2, UBXN4, RBPJ, S100A4, KIF2C, DERL1, RNF115, RBX1, ANAPC5, WTAP, FBXL12, ATM, PACS2, IRF1, COL7A1, CRHR1, TRAF2, HSD11B1, KLHL20, SFTPD, MLC1, DNAJC5,
PPFIA1, PPARG, GRN, KRT18, ADRM1, NPHS1, CAMK2N2, ARRB1, ITGB3, INSIG1, PIK3CG, CLEC4M, TUBB, ANGPT1, SMURF1, FOXP3, AXL, FGD1, FBLN1, KNG1, UBE2E1, SNCAIP, F2, SNAI1, LRIG1,
LTC4S, AGL, CYTIP, BCL2, BAK1, SMAD4, CD34, WDFY3, RNF125, DAZAP1, EPS15, FPR2, MPL, ZC3HAV1, EID1, CPE, CCN1, PRF1, POMC, ANXA5, TM4SF5, GNL3, DVL1P1, IRAK4, WNT5A,
MOAP1, AGO2, CDK5RAP3, PRKAR1A, MMP14, BAX, SMN1, SIRT3, SOD2, TUBA1B, HACL1, LONP1, RHOC, ATF6, NUP62, NUCLEOLIN, HP, DRD3, CASP8AP2, DNAJC10, SLC25A29, CAPN3, PIK3C3, FIG4, MYLIP,
EGLN3, BCL3, ATP5IF1, RBL2, ASAH1, SMARCB1, LONP2, BMPR2, PCSK6, APOBEC3G, ASB3, TBCE, EDNRB, CRYGD, SNX3, GRK2, MIR200C, RASSF5, CDK14, WEE1, RPL41, ADRB2, FADD, CDK1, TRIM59,
ATF5, FGFR1, PLK4, MIR145, DNAJA3, DEDD, MME, RAD51C, TXNIP, ADAM28, CSNK1G2, EIF4H, MSR1, BAD, MPHOSPH6, ING4, CUL3, CRTC2, ADAR, ITGAV, LMNA, NRAS, EXOSC10, LEP, CLOCK,
ITGAM, MST1R, GADD45GIP1, NOD2, PPP1R12A, SMAD2, SIAH2, PDPK1, PAK2, CASP7, MKRN1, MUC1, PRKCA, CDC7, CD82, GPRASP1, IST1, DDB2, CUL4B, MIR29A, UBR5, LAYN, VTN, VHL, HBEGF,
RHOT2, TYSND1, HDAC1, DMP1, PGR, ACTB, DEPDC1, ANGPT2, CDK5R1, DUOX2, VAMP3, USP24, NTRK1, TRIM25, SSBP1, AVPR2, FBXO42, HDAC6, CEBPG, KAT2B, SPOP, STAMBP, LRP5, SH3PXD2A, AUP1,
CDK2, MAPT, MMP10, TDP2, PAFAH2, ESR1, PSMA3, USP19, HLA-B, KRT8, BCAR1, AATF, CSNK2A2, BTBD6, CARD11, SCRIB, MYOD1, HSPBP1, CXCL1, BCL2L11, P2RX7, NFATC2, RAP1A, THRB, PPP2R2A,
FLT3, UNC13D, RC3H1, YWHAZ, XPNPEP2, AICDA, PIM1, PELI3, TIAM1, TADA3, SLC40A1, LRPPRC, UBXN1, GCNT3, HMGB1, ODC1, BARD1, FURIN, CRP, NLRP12, LIG3, ATP6V0A1, WWTR1, GABBR1, HYAL1,
UBE2G2, RNF168, GHR, MRE11, PICK1, TRIM38, HTR7, PTGS1, CASP9, MYB, UBE2C, KIF18A, PTPA, VCAN, SFTPA1, SFTPC, FBXW11, NEK11, SLC31A1, SERTAD2, PAIP1, CAPNS1, HSPA8, RXRA, FBXO5,
SPRR3, RUNX1, LRP1, CREB1, LRWD1, MGRN1, DNM2, AGTR1, BAG5, UBQLN2, SIGLEC9, NEDD4L, GSK3B, SQSTM1, SGPL1, BCL6, LIMD1, CCND2, SNX27, RRN3, WNT3A, GABBR2, DICER1, FBXW8, AGO1,
FBLN5, PEA15, SNX9, ROBO3, SENP8, ICAM1, MKKS, PEBP4, RNF216, PTH, MTOR, TNNI3, HSPE1, DCP1A, CCNC, CCNY, TSC22D3, LRSAM1, RABL6, GBP1, FN1, DDIT4, ABL1, SLC4A1, MALT1,
ZC3H12A, ASB10, GBA1, PON2, ABI1, CCNA2, TERF1, UHRF1, RHO, PPP1CA, CD40, LRR1, IHH, IP6K2, ABCA1, NQO1, FAF1, NEK2, EIF3F, PINK1, IL10, GMDS, MUC5AC, DACT1, MIR340,
CHRM1, NOX1, HAMP, CDC42, BRMS1, HYOU1, UBE2S, PSEN2, DAZAP2, OCLN, IRS4, ALAS2, SLC6A4, SDC2, WWP1, PLIN2, AKT1, RB1CC1, FOLH1, CEBPD, FAF2, UBQLN1, MIR34A, MDM4, IL1RAP,
HSPA4, ZFP36L1, EXOC4, MAF, SEMG1, RARA, NBR1, FKBP8, MTBP, PRKCSH, S100A8, NCOR1, SNX1, UPF1, TRIB3, RNF4, ECE1, MARCHF8, TBC1D3, CDK4, ENDOG, STAT3, GJA5, RHOB, NR2C2,
KIT, TFRC, FGFR2, PER1, HEXA, EDNRA, HMOX1, CD209, FSHR, ATR, MIR3148, HPSE, SOD1, MAFIP, PTEN, GTF2H1, CPB2, ARC, RIN1, JUN, FCGRT, MIR27B, LNX1, LGALS9, EEF1A1,
DLG5, ERBB3, PLA2G2A, TNFRSF8, CBL, TFAP4, LMBR1L, NOS2, SPDYA, EPHB1, GBA2, HMGCR, TNFRSF10B, LSM4, DGAT2, MAD2L1, AMER1, BIK, IFNA1, DTL, PRSS2, DAB2, C3, ESRRA, CREB3L1,
CKS1BP7, MIR128-1, PSMD10, MSH2, CTSC, ANXA6, CLNS1A, PABPC1, NFKB1, MIR184, DYRK2, PRDX1, RDH12, BAG3, EIF3G, FBXW7, CCNE2, EP300, CREB3, MAPK8, FXN, TRIM27, CA9, NME1, HERPUD1,
EPCAM, DTX3, GABARAPL1, MAPK7, HJV, COL1A2, STXBP4, EIF2AK2, CCND1, AIMP1, SIRT6, CFI, CTSD, OTUD7B, CDH4, CKAP2, EGFR, CDC27, CRYAB, TRPV4, CREB3L2, AKR1C2, RAD23A, HSF2, SMAD1,
TWIST2, NOP53, MYO5B, MIR148A, HRH2, FOXO3, UBE4B, DCLRE1C, SRI, FASN, CCNT1, CD38, VAMP7, KRT14, SNX17, TDG, CTLA4, KAT2A, TOP1, CD247, HNF1A, CCL11, PMP22, SUPV3L1, STC2,
PRKCG, TGFB1, LDLR, SLC2A1, ITGA3, DLX3, ATF1, CKB, ERCC6, MYD88, LATS2, SP100, TMEM67, TNFRSF11B, TAP1, FZR1, ERBB2, TPT1, CHM, CIP2A, USP7, PPP1R3C, RFFL, EZH2, H4C14,
FLNB, CMA1, PDCD4, MIR128-2, TMED2, SLC39A13, TRNT1, NCOA2, ADPRS, PDHB, RAPGEF3, NRP1, PTPN13, XPO1, MEF2A, PTPRC, PCK1, DERL2, TPPP, ARHGDIA, LYVE1, XRN2, HTRA2, AURKAIP1, RIGI,
MAP3K5, GLTP, SMAD3, APP, CXCL8, ACVR1B, MMP3, CBFB, ERLIN2, IREB2, CSMD1, CALR, LEF1, PSMD2, GP9, HTRA1, TGM2, TNF, GNRHR, CPSF3, USP28, CASP3, TMSB4X, SIPA1L1, NR3C1,
GJA8, BCCIP, COMMD1, RFWD3, LRRK2, HTT, NCAPH, PER2, KCNMB1, CENPF, TET2, GAS5, GAS6, CLDN5, MYCBP2, CDH5, SUMO1, BECN1, ENO1, LCN2, GOSR1, RAG2, IL7, VTI1B, NANOG,
MAP1LC3B, WNT1, FBXL22, PCM1, GRP, TK2, JAK3, STX6, GOPC, ALK, CDKN1B, MYOCD, IL23A, EFNA2, ELK1, NLRP3, OPRK1, BSG, RAP1B, IL1A, TCP1, CFHR2, LRP6, NEDD9, SLC25A11,
TRPV5, NHERF1, ABTB1, MYOC, SH3GLB1, RACK1, MAPK1, CHEK2, INSIG2, ANXA1, NLK, CDC6, FBXO4, ABCG1, C9orf72, POLD4, TRIM33, EDEM2, DNASE1L2, IL1B, KIF5B, RUNX2, SAMHD1, ATXN3, APC,
FGFR4, SGK3, FLOT1, RAD51, RNF185, DNAJA2, TOP2A, PTGS2, TOB1, POU5F1, PRKACA, YWHAB, USP33, PTK2, SLC5A5, S1PR1, HERC2, ANAPC4, PIH1D1, AVP, NMB, XRCC5, A2M, SSRP1, MC4R,
BUB1B, CAV1, PSMA7, AKT1S1, CD40LG, CIDEC, CHD6, ITPKC, RHOA, RPL13A, SERPINF1, CSNK2B, MAP3K7, MAP3K11, FANCD2, TH, SFN, AZIN1, PLD2, ADAMTS5, CDC25C, RNF8, MYO5A, KCNH2, EIF3E,
ABCA4, PTGER1, KISS1R, SLC26A3, ATP2B1, CHI3L1, SEPTIN9, LIG4, BBC3, IFNAR1, SLC3A2, NPPC, GCM1, ARMCX3, RECK, FBLIM1, DDR2, NF2, RAB21, ADH1C, NINL, RAB5B, RAB7A, P4HTM, F12,
TGFBI, APOB, TBK1, RAD50, CAPN7, IRF8, TWIST1, AREG, ADH1B, UBE2G1, WFS1, BRAF, POLD3, PRTN3
